Organism: Homo sapiens
Source: Enrichr library Orphanet Augmented 2021
Set type: genes associated with a disease
Resource: http://www.orphadata.org/

Genes (101):
ADAM10, ALG10, AP3B1, AP4E1, APPL1, AQR, ARL5A, ASCC3, ATP2C1, CARNMT1, CD2AP, CDC73, CFAP97, COG5, COG6, COPB1, COPB2, CPSF2, CUL5, DENND4C, DHX29, DMXL1, DPY19L4, EDEM3, ELMOD2,
ERGIC2, ERI2, EXOC5, FAM114A2, FANCM, FBXL4, FPGT, G3BP1, GALNT1, GFM1, GFM2, GTF3C3, IBTK, ICE2, IDE, IPO11, LARP4, LMAN1, LMBRD2, LRBA, LYPLA1, MAGT1, MANEA, METTL15, MFAP3,
MFN1, MTREX, NARS1, NCBP1, NEDD1, OPA1, PARG, PDS5A, PHKB, PIGK, PIGN, POT1, PRRC1, RPE, SCFD1, SCYL2, SEC23IP, SKIC3, SLC10A7, SLC30A5, SLC30A6, SLC30A9, SLC35F5, SMARCAD1, SNX14,
SRFBP1, STT3B, TAF2, TM9SF3, TMEM135, TMEM184C, TMX3, TNPO1, TRAPPC11, TRAPPC8, TRPM7, UBA6, UBR1, UFL1, USO1, USP45, VPS35, VPS50, WASHC4, WDR11, WDR36, WRN, ZMPSTE24, ZMYM1, ZW10,
ZZZ3

Gene list: Multiple congenital anomalies-hypotonia-seizures syndrome ORPHA:280633
